Organism: Dictyostelium discoideum
Source: Gene Ontology annotations
Aspect: cellular component
Evidence codes: IBA biological aspect of ancestor; IDA direct assay

Genes annotated directly (3):
- clc (clathrin light chain): part of, IDA PMID:14617352; IBA
- DDB_G0281235 (hypothetical protein): part of, IBA
- epnA (hypothetical protein): part of, IBA

Further genes annotated to more specific terms (12):
ap1s1, ap2a1-2, chcA, ap1g1, DDB_G0270238, DDB_G0287325, apm2, ap2a1-1, ap1b1, apm1, ap2s1, ap1s2

GO term: clathrin vesicle coat
A clathrin coat found on a vesicle.
Identifier: GO:0030125
Parent terms: is a clathrin coat; is a vesicle coat; part of clathrin-coated vesicle membrane
Child terms with annotated genes: clathrin coat of endocytic vesicle (7); clathrin coat of trans-Golgi network vesicle (8)
